Organism: Homo sapiens
Source: Harmonizome dataset Achilles Cell Line Gene Essentiality Profiles
Set type: cell line
Association: gene-cell line associations by sensitivity of cell line to gene knockdown
Measurement: relative cell proliferation

Increased fitness (320):
TUBB8, SMARCB1, PRKCE, ABCC3, ESM1, PRKY, TRHR, PRKX, TRAF1, CDC7, EMP2, NDUFA10, SCAP, SLC4A8, GRIA2, ADAM22, PPME1, HBE1, GABRA3, NDUFB10, CELF2, PTS, BUB1, GCLM, PPM1M,
ARPC2, KCNJ11, HMGB1, C8G, EBNA1BP2, EXOSC2, BCL2L1, PFN4, RAB14, PPARD, SPEN, ALDH9A1, MMP8, MTCH2, TFPI, SUPT16H, EGR2, SUPV3L1, ARID1A, HSD17B10, NUCB1, TXNL4A, HNMT, PDE6A, HDAC8,
SLC19A2, ADGRE2, PMM1, ERBIN, ZNF557, CWC22, HLA-DRB5, MCM5, ZNF546, SDR16C5, CENPN, MKX, WWP2, ATCAY, IREB2, TRIM58, MYO1A, NUCKS1, TSKU, MED13L, PRDM4, ARAP3, AP1G1, AAK1, NPM1,
MYBL2, PSMD14, GEMIN2, PKMYT1, CCNB1IP1, C6orf118, TM9SF3, KITLG, NR3C2, FOXP2, TAMALIN, SERPINB8, MMP25, POLR2J, PHKA1, MSH2, GMIP, ZNF160, ISX, ZNF282, PRPF8, GJC1, C5, TENT4A, PDF,
AKAP9, RDH8, TOPORS, UBE2J2, RET, PCDHGA5, CSNK2B, EFHC1, DRD3, SDR9C7, PLCB3, RAB11FIP4, MC4R, PRKD3, SMARCE1, TRIM48, KIF20A, CBLIF, L3MBTL1, ASF1B, ASPH, LOC390877, PHACTR1, NUAK1, LOC647208,
PSMD13, MBOAT7, DEFA3, NINJ1, GJA9-MYCBP, PFN1, MELTF, SGIP1, TRIP13, IL9R, PIK3CB, MICU1, ACLY, HEMK1, SLC16A4, FRK, TUBB, IFT20, RNF141, SLC18B1, RAD23A, TRIM63, PPP1R7, IGF1, RSPH1,
F9, CD58, F11R, ATG4C, EVX1, ZNF154, SEC24B, CASR, MATN3, RFC1, MCM2, UGGT1, CFLAR, FBXL2, EIF2B1, NEDD8, SLC4A1, TAF1B, PRCC, IFNA1, TRAF3, SLC35D4, EGR1, SLC34A1, POLD4,
SLC1A5, KDM2A, IFNAR1, ZNFX1, ADSL, CHI3L2, USP54, FBXO15, MUCL3, MCHR2, PFKFB3, GH2, PAX9, ALX4, SLC39A1, NMRAL1, ACSS1, MRPL12, RBX1, MAPK13, FOXK1, ADIPOR1, PDCD4, TAS1R2, IDH2,
MDK, TUBGCP3, PRPF38B, IMMP1L, IL2RB, IFNA16, SLC45A2, IFNA10, IFNA17, WNT4, OLIG3, IL27RA, ARHGEF2, SLC35E1, SIRT3, SF3B3, ADARB2, SAFB, SPINK1, NSF, CHD8, GPR27, SLC25A27, KIR2DS4, CLEC4F,
PRSS33, PTAFR, FUS, TSSK3, AGFG1, EHHADH, AIF1L, MCM4, OR52B2, CSF3R, MEN1, INMT, AGA, DNM1P46, ADCY7, RHBDD3, UGCG, TCF4, FPGT, RNF24, SPPL2A, FUT6, TCF20, ELMO3, TRPC3,
SRI, MAX, CACNG2, WNT7B, CD200R1, SLC25A3, SLAMF7, M6PR, IFNK, MSANTD2, AK2, IDS, UBE2D1, MED14, NDUFAF1, PLA2G7, TMED3, SLU7, LILRB1, MRPL38, ECH1, SF3B1, GFPT1, LILRA3, SP3,
RASGRP3, LZIC, NR4A3, IFNA14, ECD, STRADA, CCNK, CLEC2D, CYC1, POLR2J4, GCLC, OR1E1, RDH10, PRDM11, NAAA, COX10, TSC2, NTRK1, RECQL4, RBM22, USP37, PRKACG, USP20, RLF, MCTP1,
FANCD2, RPS6KC1, PTH2R, PECR, ABHD14A, ATP5MC3, PRKCZ, UBQLN1, EHBP1, PPP2CA, SLC4A2, SGPP2, PGM5, CNOT7, SLC2A5, GAB1, RAB11A, MYH7, CD320, EGFL7

Decreased fitness (309):
F2 RPTOR CPPED1 ALDH1A1 NUDT9 PRKG2 ST13 HACL1 TRPV5 ARL3 ADH6 GK2 ETV6 PRDX1 RNF13 LPCAT2 ZNF569 PCDHB5 HNRNPAB SULF1 TXN AKNA RASSF2 CYP3A43 CASP7
ACOT4 TIPRL ST13P4 IGLL1 APAF1 CACNA2D1 MDM2 NTAN1 OR12D3 BRIP1 GTF2A2 NR2E1 CCL8 TULP4 ACOX3 ABO TXNDC17 BCL2L13 MPO TRIML1 COX7B2 LIPH PCDH15 XPOT HASPIN
TRMT1 UNC5C NAV3 HTR1E RAB17 RNF25 SLC37A2 FOXL1 SLC2A1 AGAP6 H2BP1 SERPINA12 LRFN1 CTSH MAPKAPK2 INA RAB3A FECH ATP6V1D ARHGAP39 PAPOLG IL17RB SNX2 LOC652119 ZNF793
HLA-DRB6 FLG2 BAG4 POLA2 TAOK1 PDS5B RNPEP MAP2 COTL1 JMJD1C FAM3C EPCAM CHGA NAA20 TIMM8A SHOX ZNF780B VPREB1 INKA2 MED17 IRF6 PCDHB14 ZNF702P ZNF35 EDA
INSRR AP3M2 CNDP2 SGPP1 IFT54 SLC17A4 ITGB1 PDAP1 ZNF729 SMARCA1 CRYBB2 BDH2 GRIN2B HES6 ODC1 PPP2R3A LBP CD34 SP4 LRP4 CHD2 TOM1 DCX CSNK1E KIF16B
HOXC5 BRF2 UBE2J1 ZNRF2 ARF4 ERP44 STK17B DGKQ DMRT3 CDC14C ELP4 SOCS6 NOP16 VIM ZNF680 INSM1 ENAM ZNF554 EPX RHOT1 ANKRD17 KRT4 UBAP2 FTH1P3 STX17
LEPROT TRIP4 PRB4 SLAMF1 SLC22A7 DSCAML1 NDUFC2-KCTD14 SIRT2 GIMAP4 EIF2AK3 REG1B ZNF329 TNFRSF13C DNAH5 PDGFRA NTSR2 BATF2 ZNF124 IKBKG MTMR12 NES CHD5 ZNF584 ADAMTS9 PLXNA3
SSTR1 AKR7L BIRC2 ZFP37 DNAI7 JAK3 NEUROD4 SUGT1 LRRFIP1 ETV1 PAWR LBR DUX3 ADAMTS1 SMARCC1 TAS2R38 TAS2R5 ARPC1A NR6A1 H2BC18 CALB1 RBPJ ZNF79 PRSS55 ILK
POLB ZNF93 SRPRA CXCL1 PA2G4 P2RY6 SYNPR STYX ARHGEF1 NTF3 ATP12A ERI1 GPR143 AKR7A3 CADM3 FOXD3 ZNF581 CYP2R1 UGT1A3 RTP1 ALDOC SLC6A20 ZNF81 OSR1 ECI2
PLEKHG3 CST4 DHX15 BARHL1 UMODL1 MATR3 HCN1 DNAJC8 NCBP3 IL4 SPCS2 OR51T1 WDR83 PRKAR2A S1PR2 ARSF DDX60 CDKL3 MTNR1B EME1 YWHAB ZKSCAN4 MOS URM1 TLE3
SLC26A2 SHOX2 PROC USP2 LILRA4 VPS29 RERG TUBA3C ALDH1A3 MMD2 LSM4 NME1 OR3A1 P2RY13 TFDP2 CALCR RC3H2 ZBTB33 RNF17 TSHZ3 SLC25A4 PDIA6 SLC5A11 TBC1D2B SLC22A12
ACOT2 HSD17B1 NKIRAS2 HSPA1A NME7 TESMIN PRKCQ INSR CAMK4 PDE3A NRDC TUBD1 PRDX3 MSMO1 CCND1 PPP4R1 CDKL1 EFEMP2 FAHD1 GPM6B SMU1 ZCCHC3 ZMYM1 RAB19 ANPEP
HOXA4 AP3S1 C8A RICTOR MAN2B1 DDB2 EID2 COQ3 MFAP1

Set: SJSA1
